TG(22:1(13Z)/o-18:0/22:5(7Z,10Z,13Z,16Z,19Z))
Homo sapiens, Harmonizome dataset HMDB Metabolites of Enzymes

Link: http://www.hmdb.ca/metabolites/HMDB51915
Set type: metabolite
Association: protein-metabolite associations by manual literature curation
Measurement: association by literature curation

Genes (34):
CPT2 PNLIP CD36 MOGAT3 APOA5 LIPE LIPA PNLIPRP2 MOGAT2 PNPLA4 DGAT2 CEL PLB1 SLC27A1 DGAT1 CES1 LPL CPT1A PNLIPRP1 MTTP APOA1 LIPC MGLL LIPF APOA4
APOB LIPG P4HB MOGAT1 CETP CPT1B APOC3 APOE PNPLA3
